PMC10040389-mmc7.xlsx-URs IMIDs SP1 6-UR SP1
Homo sapiens, Enrichr library Rummagene transcription factors

Study: PMC10040389
Set type: gene sets mined from supplementary tables of open-access papers
Resource: https://rummagene.com/

Genes (409):
ACKR2, ACKR3, ADIPOR2, ADORA2A, ADORA2B, ADORA3, ADRA1A, ADRA1B, ADRA1D, ADRB3, AGER, AGT, AGTR1, AHR, AMH, ANGPT1, ANGPT2, AR, AREG, BDNF, BMP10, BMP2, BMP4, BMP6, BMP7,
C3AR1, C5, C5AR1, CASR, CAV1, CCL11, CCL13, CCL18, CCL2, CCL21, CCL22, CCL3, CCL3L1, CCL3L3, CCL5, CCL8, CCN2, CCN3, CCN5, CCN6, CCR2, CCR5, CCRL2, CD14, CD163,
CD2, CD200R1, CD200R1L, CD27, CD28, CD300C, CD36, CD3E, CD40, CD40LG, CD5, CD69, CD70, CD74, CHRFAM7A, CHRM3, CHRNA3, CHRNA7, CLEC11A, CLEC2D, CMKLR1, CNR1, CNTF, CRH, CRHR1,
CRHR2, CSF1, CSF2, CSF2RA, CSF2RB, CSF3, CSF3R, CSH1, CSH2, CSHL1, CTF1, CTLA4, CX3CL1, CXCL1, CXCL12, CXCL16, CXCL17, CXCL2, CXCL3, CXCR1, CXCR4, DKK1, DRD5, EBI3, EDN1,
EDNRA, EDNRB, EGF, ENG, EPO, EPOR, EREG, ESR1, ESR2, ESRRG, F2R, F2RL1, F2RL3, F3, FAS, FASLG, FCER1G, FCER2, FCGR1A, FCGR1BP, FCGR2A, FCGR2B, FCGR2C, FFAR3, FGF1,
FGF19, FGF2, FGF21, FGF4, FGF7, FGF8, FGF9, FLT4, FSHR, FZD7, FZD8, FZD9, GDF2, GH1, GH2, GHR, GHRHR, GHRL, GIPR, GLP1R, GMFG, GPBAR1, GPER1, GPR42, GRM5,
GRN, GRP, HBEGF, HCAR1, HCAR2, HCAR3, HGF, HTR7, ICAM1, IFITM1, IFITM3, IFNA1, IFNA10, IFNA13, IFNA14, IFNA16, IFNA17, IFNA2, IFNA21, IFNA4, IFNA5, IFNA6, IFNA7, IFNA8, IFNAR1,
IFNAR2, IFNB1, IFNE, IFNG, IFNGR1, IFNK, IFNL1, IFNL2, IFNL3, IFNLR1, IGF1, IGF1R, IGF2, IL10, IL10RA, IL11, IL11RA, IL12A, IL12B, IL13, IL13RA2, IL15, IL17A, IL17C, IL17F,
IL17RA, IL18, IL18RAP, IL19, IL1A, IL1B, IL1R2, IL1RAP, IL1RAPL1, IL1RN, IL2, IL21, IL22, IL23A, IL24, IL25, IL27, IL27RA, IL2RA, IL2RG, IL3, IL31RA, IL33, IL36A, IL36B,
IL36G, IL36R, IL4, IL5, IL6, IL6R, IL7, IL7R, IL9, INHA, INHBA, ITGA2, ITGA4, ITGA5, ITGA6, ITGAL, ITGAM, ITGAV, ITGAX, ITGB1, ITGB2, ITGB3, ITGB4, JAG1, JAG2,
JMJD6, KIT, KITLG, LAIR1, LAIR2, LEP, LEPR, LGR4, LIF, LILRA1, LILRA2, LILRA3, LILRA4, LILRA6, LILRB1, LILRB2, LILRB5, LINC02210-CRHR1, LPAR1, LPAR2, LRP6, LTA, LTB4R, LTB4R2, LTBP4,
LTBR, LY96, MARCO, MC4R, MDK, MIF, MSR1, MST1, MST1L, NAMPT, NCR1, NCR3, NGF, NGFR, NODAL, NR0B2, NR1D2, NR1H2, NR1H3, NR1H4, NR1I2, NR1I3, NR2C2, NR3C1, NR3C2,
NR4A1, NR4A2, NR5A2, NR6A1, NRG1, NRG2, OLR1, OPRM1, OR51E1, OSM, OSMR, P2RY2, PDGFB, PDGFC, PF4, PF4V1, PGF, PGR, PLA2R1, PLAUR, PPARA, PPARD, PPARG, PRL, PRLR,
PTAFR, PTGER1, PTGER2, PTGER4, RARA, RARB, RARRES2, RHO, RORA, RORC, RXRA, RXRB, S1PR1, S1PR2, S1PR3, S1PR4, SCARB2, SCGB1A1, SELL, SELP, SEMA7A, SFRP1, SFRP4, SFRP5, SIGIRR,
SMO, SPP1, SSTR2, TACR1, TAS2R14, TENM1, TGFA, TGFB1, TGFB2, TGFB3, THBD, THPO, THRB, TIMP1, TLR1, TLR2, TLR3, TLR4, TLR5, TLR6, TLR7, TLR8, TLR9, TNF, TNFRSF10A,
TNFRSF10B, TNFRSF10C, TNFRSF10D, TNFRSF12A, TNFRSF13C, TNFRSF18, TNFRSF1A, TNFRSF25, TNFRSF8, TNFSF10, TNFSF11, TNFSF12, TNFSF12-TNFSF13, TNFSF13B, TNFSF14, TREM1, TREM2, TSLP, TSPO, TYROBP, ULBP1, ULBP2, ULBP3, UNC5B, VAV3,
VEGFA, VEGFB, VEGFC, VEGFD, VIPR1, WNT1, WNT3A, WNT5A, WNT7A
